Organism: Homo sapiens
Source: miEAA, miRWalk GO mature

microRNAs (7):
- hsa-miR-130b-3p
- hsa-miR-155-5p
- hsa-miR-21-5p
- hsa-miR-335-5p
- hsa-miR-33a-5p
- hsa-miR-375-3p
- hsa-miR-92b-3p

microRNA set: GO0007638 mechanosensory behavior
